Regulator (lncRNA or gene): LINC00339 (long independently transcribed non-coding RNA 339)
Species: Homo sapiens
Database: LncTarD

Positively regulated targets (6):
- ROCK1 (Rho associated coiled-coil containing protein kinase 1): Hepatocellular carcinoma, ceRNA(miR-152), cell proliferation(+);cell migration(+); Ovarian cancer, ceRNA(miR-148a-3p), cell proliferation(+);cell invasion(+);cell migration(+); PMID 31081143, 31550677
- HOXC6 (homeobox C6): Triple-negative breast cancer, ceRNA(miR-377-3p), cell cycle(+);cell proliferation(+);apoptosis process(-); PMID 30618083
- IGF1R (insulin like growth factor 1 receptor): Pancreatic cancer, ceRNA(miR-497-5p), cell proliferation(+);cell migration(+);cell invasion(+); PMID 31128030
- FOXM1 (forkhead box M1): Non-small cell lung cancer, ceRNA(miR-145), tumorigenesis(+); PMID 29906749
- DCP1A (decapping mRNA 1A): Gastric cancer, ceRNA(miR-377-3p), cell proliferation(+);cell migration(+);cell invasion(+);cell growth(+);cancer progression(+); PMID 31188482
- SRY-box9: Gastric cancer, ceRNA(miR-539), cell proliferation(+);cell migration(+);cell invasion(+);apoptosis process(-); PMID 32308105
